GO term: aminomethyltransferase activity
Species: Caenorhabditis elegans
Database: Gene Ontology annotations
Description: Catalysis of the reaction: N(6)-[(R)-S(8)-aminomethyldihydrolipoyl]-L-lysyl-[protein] + (6S)-5,6,7,8-tetrahydrofolate = N(6)-[(R)-dihydrolipoyl]-L-lysyl-[protein] + (6R)-5,10-methylene-5,6,7,8-tetrahydrofolate + NH4+.
Identifier: GO:0004047
Parent terms: is a hydroxymethyl-, formyl- and related transferase activity
Aspect: molecular function
Evidence codes: IBA biological aspect of ancestor; IEA electronic annotation

Genes annotated directly (2):
- gcst-1 (Aminomethyltransferase): enables, IEA; IBA
- M04B2.4 (FAD-dependent oxidoreductase domain-containing protein 1): enables, IBA
